GO term: dark adaptation
Species: Mus musculus
Database: Gene Ontology annotations
Description: The process by which the rods of the retina gradually become fully responsive to dim light when no longer exposed to bright light.
Identifier: GO:1990603
Parent terms: is a cellular response to absence of light
Aspect: biological process
Evidence codes: IDA direct assay

Genes annotated directly (2):
- Gnb5 (guanine nucleotide binding protein (G protein), beta 5): acts upstream of or within, IDA PMID:23555598
- Rgs9 (regulator of G-protein signaling 9): acts upstream of or within, IDA PMID:23555598
